# Terminally differentiated CD8+ cell, Lung, Non-small Cell Lung Cancer

Organism: Homo sapiens
Source: CellMarker 2.0
Tissue: Lung
Condition: Non-small Cell Lung Cancer

Marker genes (3):
- ENTPD1 (ectonucleoside triphosphate diphosphohydrolase 1): experiment (PMID 33514641)
- HAVCR2 (hepatitis A virus cellular receptor 2): experiment (PMID 33514641)
- TOX (thymocyte selection associated high mobility group box): experiment (PMID 33514641)

Papers: Contribution of resident and circulating precursors to tumor-infiltrating CD8 T cell populations in lung cancer +. Science immunology 2021 (PMID 33514641)
